# acetolactate synthase regulator activity

Organism: Candida parapsilosis CDC317
Source: Gene Ontology annotations
Aspect: molecular function
Evidence codes: IEA electronic annotation

Binds to and modulates the activity of acetolactate synthase.

Genes annotated directly (1):
- ILV6 (acetolactate synthase regulatory subunit): enables, IEA

Identifier: GO:1990610
Parent terms: is a enzyme regulator activity
